Organism: Homo sapiens
Source: miEAA, GO Annotations indirect mature

microRNAs (13):
- hsa-let-7b-5p
- hsa-miR-145-5p
- hsa-miR-26a-5p
- hsa-miR-34a-5p
- hsa-miR-3606-3p
- hsa-miR-4282
- hsa-miR-4698
- hsa-miR-513a-3p
- hsa-miR-513c-3p
- hsa-miR-548c-3p
- hsa-miR-607
- hsa-miR-6080
- hsa-miR-8063

microRNA set: chloramphenicol O-acetyltransferase activity (GO:0008811)
